BICRA (Homo sapiens): relations recorded in curated interaction databases

BICRA interacts with ACTC1 (BioGRID) [PMID 24981860]; ACTL6A (BioGRID) [PMID 24981860, 29374058]; ARID1A (BioGRID) [PMID 24981860]; ARID1B (BioGRID) [PMID 24981860]; ARID2 (BioGRID) [PMID 24981860]; ASF1A (BioGRID) [PMID 34079125]; BCL7A (IntAct/BioGRID) [PMID 28514442, 33961781]; BCL7C (IntAct/BioGRID) [PMID 24981860, 28514442, 33961781]; BRD2 (BioGRID) [PMID 31753913]; BRD3 (BioGRID) [PMID 30554943, 31753913]; BRD4 (BioGRID) [PMID 21555454, 29374058, 30554943, 35987950]; BRD7 (BioGRID) [PMID 24981860]; BRD9 (BioGRID) [PMID 24981860, 29374058, 31753913]; CRK (IntAct/BioGRID) [PMID 17474147, 35044719]; DPF1 (BioGRID) [PMID 24981860]; DPF2 (BioGRID) [PMID 24981860]; DPF3 (BioGRID) [PMID 24981860]; DYNC1H1 (IntAct/BioGRID) [PMID 26496610]; ERG (IntAct/BioGRID) [PMID 35140242]; EWSR1 (BioGRID) [PMID 24999758]; FEV (IntAct/BioGRID) [PMID 35140242]; GOLGA2 (BioGRID) [PMID 34079125]; GRB2 (IntAct) [PMID 17474147]; HNF1B (IntAct/BioGRID) [PMID 35140242]; HNF4A (IntAct/BioGRID) [PMID 35140242].
BICRA interacts with HNRNPL (BioGRID) [PMID 28611215]; KLF8 (IntAct/BioGRID) [PMID 35140242]; MAU2 (BioGRID) [PMID 31010829]; MYC (IntAct) [PMID 21150319]; MYCN (BioGRID) [PMID 35013218]; NCK1 (IntAct) [PMID 17474147]; NEIL3 (IntAct/BioGRID) [PMID 26496610]; NFIX (IntAct/BioGRID) [PMID 35140242]; NFYC (IntAct/BioGRID) [PMID 20936779, 35140242]; PARP1 (BioGRID) [PMID 34079125]; PAX6 (IntAct/BioGRID) [PMID 35140242]; PBRM1 (BioGRID) [PMID 24981860]; PHF10 (BioGRID) [PMID 24981860]; PIK3R1 (IntAct) [PMID 17474147]; PLCG1 (IntAct) [PMID 17474147]; POLR1G (BioGRID) [PMID 34079125]; PPARG (IntAct/BioGRID) [PMID 35140242]; RIGI (BioGRID) [PMID 32513696]; RNPS1 (BioGRID) [PMID 33961781]; SMARCA2 (BioGRID) [PMID 24981860, 31753913]; SMARCA4 (BioGRID) [PMID 24981860, 29374058, 35271311]; SMARCB1 (BioGRID) [PMID 24981860, 29374058]; SMARCC1 (BioGRID) [PMID 24981860, 29374058]; SMARCC2 (BioGRID) [PMID 24981860]; SMARCD1 (IntAct/BioGRID) [PMID 24981860, 26186194, 28514442, 33961781, 34591612, 35271311].
BICRA interacts with SMARCD2 (BioGRID) [PMID 24981860]; SMARCD3 (BioGRID) [PMID 24981860]; SMARCE1 (BioGRID) [PMID 24981860]; SP7 (IntAct/BioGRID) [PMID 35140242]; SPATA1 (IntAct/BioGRID) [PMID 28514442]; SRC (IntAct) [PMID 17474147]; SS18 (IntAct/BioGRID) [PMID 24981860, 26186194, 28514442, 29374058, 33961781]; SS18L1 (BioGRID) [PMID 24981860]; SS18L2 (IntAct/BioGRID) [PMID 33961781, 35016035]; SSX2 (BioGRID) [PMID 24981860, 26186194, 28514442, 29374058, 33961781]; SSX2B (BioGRID) [PMID 24981860, 26186194, 28514442, 29374058, 33961781]; STK11IP (BioGRID) [PMID 24981860]; SUPT5H (BioGRID) [PMID 29395067]; TIPARP (BioGRID) [PMID 35439318]; TOP3B (BioGRID) [PMID 35748872]; TRIM66 (BioGRID) [PMID 31753913]; ZCCHC10 (BioGRID) [PMID 33961781].
BICRA is in a complex with ACTB (IntAct) [PMID 9843504, 11790558, 12620226, 14681455, 23644491, 28408647 and 3 more]; ACTL6A (IntAct) [PMID 9843504, 11790558, 12620226, 14681455, 23644491, 28408647 and 3 more]; ACTL6B (IntAct) [PMID 9843504, 11790558, 12620226, 14681455, 23644491, 28408647 and 3 more]; BCL7A (IntAct) [PMID 9843504, 11790558, 12620226, 14681455, 23644491, 28408647 and 3 more]; BCL7B (IntAct) [PMID 9843504, 11790558, 12620226, 14681455, 23644491, 28408647 and 3 more]; BCL7C (IntAct) [PMID 9843504, 11790558, 12620226, 14681455, 23644491, 28408647 and 3 more]; BRD9 (IntAct) [PMID 9843504, 11790558, 12620226, 14681455, 23644491, 28408647 and 3 more]; SMARCA2 (IntAct) [PMID 9843504, 11790558, 12620226, 14681455, 23644491, 28408647 and 3 more]; SMARCA4 (IntAct) [PMID 9843504, 11790558, 12620226, 14681455, 23644491, 28408647 and 3 more]; SMARCC1 (IntAct) [PMID 9843504, 11790558, 12620226, 14681455, 23644491, 28408647 and 3 more]; SMARCD1 (IntAct) [PMID 9843504, 11790558, 12620226, 14681455, 23644491, 28408647 and 3 more]; SS18 (IntAct) [PMID 9843504, 11790558, 12620226, 14681455, 23644491, 28408647 and 3 more].